# Dystonia, Primary

Organism: Homo sapiens
Source: Enrichr library DisGeNET
Set type: genes associated with a disease
Resource: https://www.disgenet.org

Genes (24):
- GABRG2 (gamma-aminobutyric acid type A receptor subunit gamma2)
- TOR1A (torsin family 1 member A)
- LRRK2 (leucine rich repeat kinase 2)
- AAAS (aladin WD repeat nucleoporin)
- APP (amyloid beta precursor protein)
- PRKRA (protein activator of interferon induced protein kinase EIF2AK2)
- GNAL (G protein subunit alpha L)
- BDNF (brain derived neurotrophic factor)
- KMT2B (lysine methyltransferase 2B)
- ALDH5A1 (aldehyde dehydrogenase 5 family member A1)
- DYT13 (dystonia 13, torsion)
- TBP (TATA-box binding protein)
- APOE (apolipoprotein E)
- GABRB3 (gamma-aminobutyric acid type A receptor subunit beta3)
- TUBB4A (tubulin beta 4A class IVa)
- TAF1 (TATA-box binding protein associated factor 1)
- THAP1 (THAP domain containing 1)
- SLC30A10 (solute carrier family 30 member 10)
- GLRA1 (glycine receptor alpha 1)
- PRRT2 (proline rich transmembrane protein 2)
- ATP1A3 (ATPase Na+/K+ transporting subunit alpha 3)
- CIZ1 (CDKN1A interacting zinc finger protein 1)
- DYT7 (dystonia 7, torsion (autosomal dominant))
- SGCE (sarcoglycan epsilon)
